# Lymphoma_Chng09_209genes

Organism: Homo sapiens
Source: GeneSigDB
Tissue: Lymphoma
Study organism: Human
Platform: affy_U133Plus2
Source paper: PMID 18974375, TableS21

Table S2. T-cell genes over-expressed in MALT compared to other B-cell malignancies

Genes (171):
ADGRG1 AE000661.11 AIF1 AL359259.1 ANXA1 APBA2 APOC2 AQP9 ARG2 ARL4C ATXN7L1 AUTS2 BAG3 BCL11B CACYBP CCL17 CCL3L1 CCL4 CCL5 CD247 CD28 CD300A CD3D CD3G CD40LG
CD44 CD5 CD58 CD6 CD69 CD7 CD8A CD8B CD96 CFP CHRNA7 CLEC10A CLEC2B CLIC3 CPD CREM CRTAM CST7 CTLA4 CTSW CXCL3 CXCR3 DUSP10 DUSP2 DUSP4
EBP F5 FCGBP FLT3LG FOSL2 FYN GABARAPL1 GADD45G GAS1 GATA3 GCH1 GK GNLY GOLM1 GPR171 GPR183 GZMA GZMB GZMH GZMK GZMM HIPK1 HLA-DQA1 HLA-DRB1 HOMER1
HOPX HOXA1 HPSE HTATSF1 ICA1 ICOS ID2 IFNG IL12RB2 IL18RAP IL1R2 IL1RAP IL2RB IL32 INHBA INPP4B IRS2 ITK ITM2A KLRB1 KLRC1 KLRC3 KLRK1 LAT LIF
MAF MAP3K8 MARCO MFHAS1 MMP1 MT1E MT1F MT1G MT1H MT1M MT1X MT2A NAMPTP1 NEFH NIBAN1 NINJ2 NKG7 NLRP3 NPTX2 NR4A3 NRP1 PDE3B PDE4D PDE4DIP PER1
PFKFB3 PGAP1 PHLDA1 PHLDA2 PIK3C3 PLAUR PLGRKT PMEPA1 PPP2R1B PRF1 PTGER4 PTPRN2 RETREG1 RMND5A RNF125 RPL31 S100A4 S100B SATB1 SCML1 SERPINB1 SERPINB3 SERPINH1 SH2D1A SH2D2A
SIGLEC1 SIRPG SLC27A2 SLC2A3 SLC39A6 SMAD7 SOD2 ST8SIA1 TBC1D4 TCF7 TDRD3 TENM4 TLR8 TNIK TOX TRAT1 TRAV13-1 TRGC2 TUBB2A UBASH3A XCL1
